# cytosolic tRNA wobble base thiouridylase complex

Organism: Aspergillus nidulans FGSC A4
Source: Gene Ontology annotations
Aspect: cellular component
Evidence codes: IBA biological aspect of ancestor; IEA electronic annotation

A complex of two proteins involved in the thiolation of uridine 34 (U34) of tRNAs decoding two-family box triplets.

Genes annotated directly (1):
- ANIA_00450 (putative PP-loop ATPase superfamily protein): part of, IBA; IEA

Identifier: GO:0002144
Parent terms: is a intracellular protein-containing complex; is a sulfurtransferase complex
